AZELNIDIPINE
Homo sapiens, Probes & Drugs

Targets (19):
- ADORA3 (adenosine A3 receptor): biochemical pActivity 5.66
- ADRB1 (adrenoceptor beta 1): biochemical pActivity 4.57
- CACNA1D (calcium voltage-gated channel subunit alpha1 D): blocker; drug target
- ADRA1A (adrenoceptor alpha 1A): cellular pActivity 4.58
- RORC (RAR related orphan receptor C): biochemical pActivity 4.45
- SLC6A3 (solute carrier family 6 member 3): biochemical pActivity 4.58
- CACNA1S (calcium voltage-gated channel subunit alpha1 S): blocker; drug target
- KMT2A (lysine methyltransferase 2A): biochemical pActivity 4.95
- MLNR (motilin receptor): biochemical pActivity 4.8
- MEN1 (menin 1): biochemical pActivity 4.95
- CACNA1C (calcium voltage-gated channel subunit alpha1 C): biochemical pActivity 7.04
- CACNB1 (calcium voltage-gated channel auxiliary subunit beta 1): agonist
- SLC6A2 (solute carrier family 6 member 2): biochemical pActivity 5.24
- CACNA1F (calcium voltage-gated channel subunit alpha1 F): blocker; drug target
- PTGS1 (prostaglandin-endoperoxide synthase 1): biochemical pActivity 4.8
- NR1I2 (nuclear receptor subfamily 1 group I member 2): biochemical pActivity 5.43
- ADRA2C (adrenoceptor alpha 2C): biochemical pActivity 4.89
- AGTR1 (angiotensin II receptor type 1): biochemical pActivity 4.92
- PDE4D (phosphodiesterase 4D): biochemical pActivity 5.18
